Organism: Gallus gallus
Source: Gene Ontology annotations
Aspect: biological process
Evidence codes: IEA electronic annotation

Genes annotated directly (1):
- PTPRC (protein tyrosine phosphatase, receptor type C): involved in, IEA

Further genes annotated to more specific terms (18):
HYAL2 MYD88 ANXA1 CD74 WDR62 FADD ADIPOQ A0A8V0XI19 STAT3 TLR4 A0A8V0YHD2 LOC107051449 TIRAP CACTIN NOS2 AFAP1L2 PTPN22 NOD1

GO term: regulation of interleukin-8 production
Any process that modulates the frequency, rate, or extent of interleukin-8 production.
Identifier: GO:0032677
Synonyms: regulation of IL-8 production
Parent terms: is a regulation of cytokine production
Regulates: regulates interleukin-8 production
Child terms with annotated genes: negative regulation of interleukin-8 production (6); positive regulation of interleukin-8 production (12)
